Gene list: TUBG2
Species: Homo sapiens
Database: Harmonizome dataset Pathway Commons Protein-Protein Interactions
Description: tubulin, gamma 2.  (NCBI Entrez Gene Database, 27175)
Link: http://www.ncbi.nlm.nih.gov/gene/27175
Set type: interacting protein
Association: protein-protein associations from low-throughput or high-throughput protein-protein interaction data
Measurement: association by data aggregation

Genes (78):
ABCD3, AGPS, ARHGEF2, ATAD1, CCT2, CCT4, CCT5, CCT6A, CCT7, CCT8, CIAO1, CNOT1, CNP, DCTN1, DHRS4, DNM1L, DNM2, DYNC1H1, DYNC2H1, FAR1, FBXO6, GNPAT, HAUS1, HAUS2, HAUS3,
HAUS4, HAUS5, HAUS6, HAUS7, HAUS8, HSD17B4, IMPDH2, IQGAP1, IQGAP2, KIF11, LGALS3BP, LRPPRC, MAP2K2, MZT2A, MZT2B, NEDD1, NHLRC1, NRF1, PEX1, PEX10, PEX13, PEX14, PEX16, PEX19, PEX2,
PEX3, PEX5, PRICKLE3, PTMS, PTP4A3, PXN, RNF19A, TCP1, TCP11L1, TTC1, TUBA1A, TUBA1B, TUBA4A, TUBB, TUBB2A, TUBB2B, TUBB3, TUBB4A, TUBB4B, TUBB6, TUBB8, TUBG1, TUBGCP2, TUBGCP3, TUBGCP4,
TUBGCP5, TUBGCP6, UBC
